# decreased silent mating-type cassette transcript-derived siRNA level

Organism: Schizosaccharomyces pombe
Source: PomBase single-locus phenotype annotations

A cell phenotype observed in the vegetative growth phase of the life cycle in which the amount of siRNA transcribed from cenH measured in a cell is lower than normal. cenH is a region located between mat2-P and mat3-M that is homologous to centromeric repeats, and that produces non-coding RNAs and small interfering RNAs.

Genes whose perturbation gives this phenotype (2):
- cwf10 (GTPase Cwf10): cwf10-1 (amino_acid_mutation, Not assayed or wild type, cell growth assay) PMID:39747188
- tgs1 (RNA methyltransferase Tgs1): tgs1delta (deletion, transcript expression level) PMID:42420319

Identifier: FYPO:0008424
Synonyms: decreased cenH-derived siRNA level
Parent terms: is a decreased siRNA level; is a decreased silent mating-type cassette transcript-derived RNA level
